adult somatic muscle development (GO:0007527)
Mus musculus, miEAA, GO Annotations indirect mature

microRNAs (6):
mmu-miR-324-3p, mmu-miR-15a-5p, mmu-miR-206-3p, mmu-miR-9-5p, mmu-miR-223-3p, mmu-miR-340-5p
